Organism: Pseudomonas aeruginosa PAO1
Source: Gene Ontology annotations
Aspect: biological process
Evidence codes: IBA biological aspect of ancestor; IEA electronic annotation

Genes annotated directly (1):
- pyrF (orotidine 5'-phosphate decarboxylase): involved in, IEA; IBA

Genes annotated directly: involved in, IEA (6):
- carB (carbamoyl phosphate synthase large subunit)
- pyrD (dihydroorotate dehydrogenase)
- pyrC (dihydroorotase)
- pyrB (aspartate carbamoyltransferase)
- carA (carbamoyl phosphate synthase small subunit)
- pyrE (orotate phosphoribosyltransferase)

GO term: 'de novo' UMP biosynthetic process
The chemical reactions and pathways resulting in the formation of UMP, uridine monophosphate, starting with the synthesis of (S)-dihydroorotate from bicarbonate; UMP biosynthesis may either occur via reduction by quinone, NAD+ or oxygen.
Identifier: GO:0044205
Synonyms: 'de novo' UMP biosynthesis
Parent terms: is a UMP biosynthetic process
